microRNA set: regulation of interleukin-6 production
Species: Homo sapiens
Database: miEAA, miRPathDB GO Biological process mature

microRNAs (5):
hsa-miR-146b-5p, hsa-miR-146a-5p, hsa-miR-451a, hsa-miR-21-5p, hsa-miR-630
